Organism: Drosophila melanogaster
Source: Gene Ontology annotations
Aspect: biological process
Evidence codes: IDA direct assay; IMP mutant phenotype

Genes annotated directly (5):
- Xbp1 (X box binding protein-1): involved in, IDA (has input foxo) PMID:34381963
- CkIalpha (Casein kinase Ialpha): involved in, IMP PMID:22095083
- ari-1 (ariadne 1): involved in, IMP PMID:29689197
- scny (scrawny): involved in, IMP PMID:19837371
- Usp2 (Ubiquitin specific protease 2): involved in, IMP PMID:25027767

Further genes annotated to more specific terms (49):
abo, Apc2, Axn, CG12147, CG13605, CG2577, CG31855, CG4497, CG8405, CG9962, cort, Cul1, Cul2, dco, Dlish, ebi, eIF4A, EloB, EloC, ex, fzr, fzr2, fzy, Kcmf1, muskelin,
phyl, PI31, Pka-C1, poe, Pomp, RanBPM, Rnf146, Roc1a, sgg, sina, SkpA, slmb, Sou, STUB1, TER94, Tnks, trbl, Ubc6, UbcE2H, Ufd1, Ufd4, Usp5, Vhl, wds

GO term: positive regulation of proteasomal protein catabolic process
Any process that activates or increases the frequency, rate or extent of proteasomal protein catabolic process.
Identifier: GO:1901800
Synonyms: activation of proteasome-mediated protein catabolic process; activation of proteasome-mediated protein catabolism; positive regulation of proteasome-mediated protein catabolic process; positive regulation of proteasome-mediated protein catabolism; up regulation of proteasomal protein catabolic process; up regulation of proteasome-mediated protein catabolic process
Parent terms: is a positive regulation of protein catabolic process; is a regulation of proteasomal protein catabolic process
Regulates: positively regulates proteasomal protein catabolic process
Child terms with annotated genes: positive regulation of proteasomal ubiquitin-dependent protein catabolic process (48); positive regulation of ERAD pathway (2)
